# glycosaminoglycan binding (GO:0005539)

Organism: Rattus norvegicus
Source: miEAA, GO Annotations indirect mature

microRNAs (1):
rno-miR-208a-3p
